Gene group: Sodium channel-like cation channel subunits (SC)
Species: Drosophila melanogaster
Database: FlyBase gene groups
Identifier: FBgg0000590
Parent terms: subgroup of Voltage-gated ion channel subunits (VGIC); subgroup of Non-selective cation channel subunits (NSCC)

Members (1):
- NaCP60E (Na channel protein 60E)
